Set: 12429807-Table2
Species: Homo sapiens
Database: Harmonizome dataset GeneSigDB Published Gene Signatures
Study: PMID:12429807
Link: http://genesigdb.org/genesigdb/signaturedetail.jsp?signatureId=12429807-Table2
Set type: PubMedID
Association: gene-PubMedID associations by PubMedID of publication reporting gene signature
Measurement: association by data aggregation

Genes (20):
- CD180 (CD180 molecule)
- GNAI3 (G protein subunit alpha i3)
- EPS15 (epidermal growth factor receptor pathway substrate 15)
- TNFSF8 (TNF superfamily member 8)
- XPO1 (exportin 1)
- MX1 (MX dynamin like GTPase 1)
- TNFRSF1B (TNF receptor superfamily member 1B)
- AURKA (aurora kinase A)
- PTPN6 (protein tyrosine phosphatase non-receptor type 6)
- SOCS3 (suppressor of cytokine signaling 3)
- IRF1 (interferon regulatory factor 1)
- HLA-DRA (major histocompatibility complex, class II, DR alpha)
- IFIT1 (interferon induced protein with tetratricopeptide repeats 1)
- CD74 (CD74 molecule)
- RB1 (RB transcriptional corepressor 1)
- NFIL3 (nuclear factor, interleukin 3 regulated)
- CDKN1A (cyclin dependent kinase inhibitor 1A)
- IL15RA (interleukin 15 receptor subunit alpha)
- CHI3L2 (chitinase 3 like 2)
- TEC (tec protein tyrosine kinase)
